# hypomyelinating leukodystrophy 6

Organism: Homo sapiens
Source: Alliance of Genome Resources disease annotations
Evidence codes: IAGP association of genotype and phenotype; IEA electronic annotation

A hypomyelinating leukodystrophy characterized by infant or early childhood onset of delayed motor development and gait instability, followed by extrapyramidal movement disorders, progressive spastic tetraplegia, ataxia, hypomyelination, cerebellar atrophy, and atrophy or disappearance of the putamen that has material basis in heterozygous mutation in the TUBB4A gene on chromosome 19p13.

Associated genes (1):
- TUBB4A (tubulin beta 4A class IVa): implicated via orthology, IEA based on Tubb4a (Mmu) | implicated, IAGP

Identifier: DOID:0060798
Synonyms: H-ABC; HABC; HLD6; hypomyelinating leukodystrophy with atrophy of the basal ganglia and cerebellum; hypomyelination with atrophy of basal ganglia and cerebellum
Parent terms: is a autosomal dominant disease; is a hypomyelinating leukodystrophy
